# esotropia

Organism: Homo sapiens
Source: Rat Genome Database disease ontology annotations
Evidence codes: IAGP association of genotype and phenotype

A strabismus that is characterized the eye which turns inward toward the nose.

Genes annotated directly (85):
- MAGEL2 (MAGE family member L2): IAGP from ClinVar PMID:25473036
- BRAF (B-Raf proto-oncogene, serine/threonine kinase): IAGP from ClinVar PMID:17551924
- ZC4H2 (zinc finger C4H2-type containing): IAGP from ClinVar PMID:25741868
- NEB (nebulin): IAGP from ClinVar PMID:25741868
- ATP1A3 (ATPase Na+/K+ transporting subunit alpha 3): IAGP from ClinVar PMID:25624492
- GMPPB (GDP-mannose pyrophosphorylase B): IAGP from ClinVar PMID:23768512
- ADNP (activity dependent neuroprotector homeobox): IAGP from ClinVar; IAGP from ClinVar PMID:24531329
- TCF4 (transcription factor 4): IAGP from ClinVar; IAGP from ClinVar PMID:16199547
- SDHA (succinate dehydrogenase complex flavoprotein subunit A): IAGP from ClinVar PMID:20484225; IAGP from ClinVar PMID:25741868
- OTOGL (otogelin like): IAGP from ClinVar PMID:24033266
- WAC (WW domain containing adaptor with coiled-coil): IAGP from ClinVar PMID:25741868
- FMO3 (flavin containing dimethylaniline monoxygenase 3): IAGP from ClinVar PMID:35853340
- NIPBL (NIPBL cohesin loading factor): IAGP from ClinVar PMID:15146185; IAGP from ClinVar PMID:25741868
- GNB1 (G protein subunit beta 1): IAGP from ClinVar PMID:25741868
- TUBB (tubulin beta class I): IAGP from ClinVar PMID:25741868
- SATB2 (SATB homeobox 2): IAGP from ClinVar PMID:25741868
- ALDH7A1 (aldehyde dehydrogenase 7 family member A1): IAGP from ClinVar PMID:25741868
- SLC2A1 (solute carrier family 2 member 1): IAGP from ClinVar PMID:21555602
- ALMS1 (ALMS1 centrosome and basal body associated protein): IAGP from ClinVar PMID:17594715
- SACS (sacsin molecular chaperone): IAGP from ClinVar PMID:18465152
- KDM6A (lysine demethylase 6A): IAGP from ClinVar; IAGP from ClinVar PMID:23076834
- KRT9 (keratin 9): IAGP from ClinVar PMID:22262370
- KDM5C (lysine demethylase 5C): IAGP from ClinVar; IAGP from ClinVar PMID:25741868
- MRE11 (MRE11 double strand break repair nuclease): IAGP from ClinVar PMID:23080121
- GABRB2 (gamma-aminobutyric acid type A receptor subunit beta2): IAGP from ClinVar PMID:25741868
- CTCF (CCCTC-binding factor): IAGP from ClinVar PMID:25741868
- TBCK (TBC1 domain containing kinase): IAGP from ClinVar PMID:25741868
- POLR3A (RNA polymerase III subunit A): IAGP from ClinVar PMID:25741868
- POLG (DNA polymerase gamma, catalytic subunit): IAGP from ClinVar PMID:11555352; IAGP from ClinVar PMID:12210792
- KCNQ2 (potassium voltage-gated channel subfamily Q member 2): IAGP from ClinVar PMID:23934111
- HNRNPK (heterogeneous nuclear ribonucleoprotein K): IAGP from ClinVar PMID:25741868
- PURA (purine rich element binding protein A): IAGP from ClinVar PMID:25741868
- PLA2G6 (phospholipase A2 group VI): IAGP from ClinVar PMID:16783378; IAGP from ClinVar PMID:18414213; IAGP from ClinVar PMID:19138334; 1 more
- TNRC6B (trinucleotide repeat containing adaptor 6B): IAGP from ClinVar PMID:25741868
- ARID1B (AT-rich interaction domain 1B): IAGP from ClinVar; IAGP from ClinVar PMID:22426309
- SHOX (SHOX homeobox): IAGP from ClinVar PMID:21681106
- IDUA (alpha-L-iduronidase): IAGP from ClinVar PMID:25741868
- RYR1 (ryanodine receptor 1): IAGP from ClinVar PMID:25741868
- AGO1 (argonaute RISC component 1): IAGP from ClinVar PMID:25741868
- PIGO (phosphatidylinositol glycan anchor biosynthesis class O): IAGP from ClinVar PMID:22683086
- PIK3CA (phosphatidylinositol-4,5-bisphosphate 3-kinase catalytic subunit alpha): IAGP from ClinVar PMID:22209294
- CRYBB2 (crystallin beta B2): IAGP from ClinVar PMID:22312185
- CALM1 (calmodulin 1): IAGP from ClinVar PMID:25741868
- GABRG2 (gamma-aminobutyric acid type A receptor subunit gamma2): IAGP from ClinVar PMID:25741868
- ITPR1 (inositol 1,4,5-trisphosphate receptor type 1): IAGP from ClinVar PMID:12824425; IAGP from ClinVar PMID:25741868
- MIPEP (mitochondrial intermediate peptidase): IAGP from ClinVar PMID:25741868; IAGP from ClinVar PMID:27799064
- CREBBP (CREB binding lysine acetyltransferase): IAGP from ClinVar; IAGP from ClinVar PMID:28492532
- TFAP2A (transcription factor AP-2 alpha): IAGP from ClinVar PMID:21204207; IAGP from ClinVar PMID:25741868
- LAMA1 (laminin subunit alpha 1): IAGP from ClinVar PMID:25741868; IAGP from ClinVar PMID:28492532
- EHMT1 (euchromatic histone lysine methyltransferase 1): IAGP from ClinVar PMID:28492532
- TYR (tyrosinase): IAGP from ClinVar PMID:13680365
- MKS1 (MKS transition zone complex subunit 1): IAGP from ClinVar PMID:16415886
- CACNA1A (calcium voltage-gated channel subunit alpha1 A): IAGP from ClinVar PMID:17576681
- DDX3X (DEAD-box helicase 3 X-linked): IAGP from ClinVar; IAGP from ClinVar PMID:25741868
- PNPT1 (polyribonucleotide nucleotidyltransferase 1): IAGP from ClinVar PMID:11080643
- MED13 (mediator complex subunit 13): IAGP from ClinVar PMID:25741868
- TSPEAR (thrombospondin type laminin G domain and EAR repeats): IAGP from ClinVar PMID:24033266
- ODAD3 (outer dynein arm docking complex subunit 3): IAGP from ClinVar PMID:25192045
- LINS1 (lines homolog 1): IAGP from ClinVar PMID:28492532
- MRTFB (myocardin related transcription factor B): IAGP from ClinVar PMID:37013900
- MTFMT (mitochondrial methionyl-tRNA formyltransferase): IAGP from ClinVar PMID:21907147
- BPTF (bromodomain PHD finger transcription factor): IAGP from ClinVar PMID:25741868
- TRRAP (transformation/transcription domain associated protein): IAGP from ClinVar PMID:25741868
- SCN2A (sodium voltage-gated channel alpha subunit 2): IAGP from ClinVar PMID:25741868
- AMBN (ameloblastin): IAGP from ClinVar PMID:25741868
- SLC35A2 (solute carrier family 35 member A2): IAGP from ClinVar PMID:25741868
- H1-4 (H1.4 linker histone, cluster member): IAGP from ClinVar PMID:23945933
- NALCN (sodium leak channel, non-selective): IAGP from ClinVar PMID:25741868
- EP300 (EP300 lysine acetyltransferase): IAGP from ClinVar PMID:25741868
- MECP2 (methyl-CpG binding protein 2): IAGP from ClinVar PMID:11309367; IAGP from ClinVar PMID:28492532
- ATP7A (ATPase copper transporting alpha): IAGP from ClinVar PMID:18414213
- ASH1L (ASH1 like histone lysine methyltransferase): IAGP from ClinVar; IAGP from ClinVar PMID:25741868
- FOXG1 (forkhead box G1): IAGP from ClinVar PMID:19564653; IAGP from ClinVar PMID:19578037; IAGP from ClinVar PMID:25741868
- ATP1A2 (ATPase Na+/K+ transporting subunit alpha 2): IAGP from ClinVar PMID:25741868
- CNTNAP2 (contactin associated protein 2): IAGP from ClinVar PMID:19896112
- ALX4 (ALX homeobox 4): IAGP from ClinVar PMID:19692347
- SURF1 (SURF1 cytochrome c oxidase assembly factor): IAGP from ClinVar PMID:17576681
- SLC30A9 (solute carrier family 30 member 9): IAGP from ClinVar PMID:25741868
- AUTS2 (activator of transcription and developmental regulator AUTS2): IAGP from ClinVar PMID:21681106; IAGP from ClinVar PMID:25205402
- RNU6ATAC (RNA, U6atac small nuclear): IAGP from ClinVar PMID:25741868
- PAK3 (p21 (RAC1) activated kinase 3): IAGP from ClinVar PMID:25741868
- PMM2 (phosphomannomutase 2): IAGP from ClinVar PMID:10386614; IAGP from ClinVar PMID:25741868; IAGP from ClinVar PMID:28492532
- RAB5B (RAB5B, member RAS oncogene family): IAGP from ClinVar PMID:25741868
- EBF3 (EBF transcription factor 3): IAGP from ClinVar; IAGP from ClinVar PMID:25741868
- AP4S1 (adaptor related protein complex 4 subunit sigma 1): IAGP from ClinVar PMID:28492532

Genes annotated directly: IAGP from ClinVar (21):
ARID1A, ASXL3, CHD4, CHD8, CUL4B, DEAF1, EIF2S3, EZH2, KMT5B, MED13L, MYCN, NFASC, PRMT7, SETD5, SLC17A5, SMC1A, STT3A, STXBP1, UNC13A, UNC80, ZDHHC9

Further genes annotated to more specific terms (3):
HECW2, VWF, ADAR

Identifier: DOID:9840
Synonyms: convergence in manifest squint; convergent strabismus; crossed eyes; cross eye; cross-eyes; Esodeviation
Parent terms: is a strabismus
Child terms with annotated genes: alternating esotropia (5)
